PALS2 (Homo sapiens): relations recorded in curated interaction databases

PALS2 interacts with AATF (BioGRID/HPRD) [PMID 15231747]; ABCA1 (HPRD) [PMID 16192290]; ACADVL (BioGRID) [PMID 35831314]; AGR2 (BioGRID) [PMID 30575818]; ARHGAP18 (BioGRID/HPRD) [PMID 15231747]; BCAR1 (BioGRID) [PMID 33001583]; C11orf52 (BioGRID) [PMID 34079125]; C1orf174 (BioGRID) [PMID 33961781]; CD81 (IntAct) [PMID 32900848]; CDA (IntAct/BioGRID) [PMID 28514442, 33961781]; CENPM (BioGRID) [PMID 33961781]; CFTR (IntAct) [PMID 36012204]; CHMP4B (BioGRID) [PMID 31586073]; CKAP5 (BioGRID) [PMID 35831314]; CYP2S1 (IntAct/BioGRID) [PMID 28514442, 33961781]; DEFB136 (BioGRID) [PMID 33961781]; DIS3 (HPRD) [PMID 11719186]; DMD (IntAct/BioGRID) [PMID 28514442]; DNM2 (BioGRID/HPRD) [PMID 15231747]; DYNLRB1 (BioGRID/HPRD) [PMID 15231747]; EGLN3 (BioGRID) [PMID 26972000]; EIF1AD (BioGRID) [PMID 33961781]; EIF3G (BioGRID/HPRD) [PMID 15231747]; EP300 (BioGRID) [PMID 33742100]; EXOSC1 (HPRD) [PMID 11719186].
PALS2 interacts with EXOSC10 (BioGRID/HPRD) [PMID 11719186, 15231747]; EXOSC2 (HPRD) [PMID 11719186]; EXOSC3 (HPRD) [PMID 11719186]; EXOSC4 (HPRD) [PMID 11719186]; EXOSC5 (HPRD) [PMID 11719186]; EXOSC6 (HPRD) [PMID 11719186]; EXOSC7 (HPRD) [PMID 11719186]; EXOSC8 (HPRD) [PMID 11719186]; EXOSC9 (HPRD) [PMID 11719186]; FTL (BioGRID/HPRD) [PMID 15231747]; FTSJ3 (IntAct/BioGRID) [PMID 30021884]; HNRNPH1 (BioGRID) [PMID 26760575]; HNRNPL (BioGRID) [PMID 28611215]; INS (BioGRID) [PMID 32457219]; KCNJ12 (BioGRID) [PMID 15024025]; KCNJ2 (IntAct) [PMID 32541000]; KCNK3 (IntAct) [PMID 36012204]; KHDRBS1 (BioGRID) [PMID 22745667]; KNSTRN (BioGRID/HPRD) [PMID 15231747]; KRAS (BioGRID) [PMID 34079125]; LGALS9 (BioGRID) [PMID 31995728]; LIN7A (IntAct/BioGRID/HPRD) [PMID 10753959, 11311936, 24366813, 32296183]; LIN7B (IntAct/BioGRID) [PMID 32296183, 33961781]; LIN7C (IntAct/BioGRID) [PMID 26186194, 28514442, 32296183, 33961781]; LIPT1 (BioGRID) [PMID 26186194].
PALS2 interacts with LRRK2 (IntAct) [PMID 31046837]; LYN (BioGRID) [PMID 34079125]; MAGEA9 (BioGRID) [PMID 33961781]; MAGEA9B (BioGRID) [PMID 33961781]; MAX (BIND) [PMID 12808131]; MINDY3 (IntAct/BioGRID) [PMID 26186194, 28514442, 33961781]; MPP2 (IntAct/BioGRID) [PMID 28514442, 33961781]; MTREX (BioGRID/HPRD) [PMID 11719186, 15231747]; MYC (BIND) [PMID 12808131]; NAT9 (IntAct/BioGRID) [PMID 28514442, 33961781]; NDN (IntAct/BioGRID) [PMID 20195357]; NF2 (BioGRID) [PMID 26549023]; NFKB1 (IntAct/BioGRID) [PMID 20195357]; NSUN2 (IntAct/BioGRID) [PMID 28514442, 33961781]; NTRK1 (BioGRID) [PMID 25921289]; NUMA1 (BioGRID) [PMID 35271311]; OGT (BioGRID) [PMID 32994395]; OPTN (IntAct/BioGRID) [PMID 21903422]; P2RY12 (BioGRID) [PMID 26186194]; PARN (BioGRID) [PMID 15231747]; PRKN (BioGRID) [PMID 35256949]; PRNP (BioGRID) [PMID 36543142]; RPS20 (BioGRID/HPRD) [PMID 15231747]; SLC20A1 (IntAct/BioGRID) [PMID 28514442, 33961781]; SMARCA4 (BioGRID/HPRD) [PMID 15231747].
PALS2 interacts with SNX9 (BioGRID/HPRD) [PMID 15231747]; SRP9 (BioGRID) [PMID 35271311]; SSTR3 (BioGRID) [PMID 19071123]; TAF1 (BIND) [PMID 12808131]; TAFA3 (IntAct/BioGRID) [PMID 28514442]; THOP1 (BioGRID/HPRD) [PMID 15231747]; THRSP (BioGRID) [PMID 33961781]; TRIM67 (BioGRID) [PMID 36215168]; TRIO (BioGRID) [PMID 35271311]; TRPS1 (BioGRID) [PMID 33961781]; VARS1 (BioGRID) [PMID 15231747]; VPS26C (IntAct) [PMID 35914814]; WEE2-AS1 (BioGRID) [PMID 36168628]; ZRANB1 (BioGRID) [PMID 33853758].
PALS2 is in a complex with LIN7A (CORUM) [PMID 11311936].